GO term: tripeptide import across plasma membrane
Species: Danio rerio
Database: Gene Ontology annotations
Description: The directed movement of a tripeptide from outside of a cell, across the plasma membrane and into the cytosol.
Identifier: GO:0140207
Parent terms: is a tripeptide transmembrane transport; is a oligopeptide import across plasma membrane
Aspect: biological process
Evidence codes: ISS sequence or structural similarity

Genes annotated directly (1):
- slc15a2 (solute carrier family 15 member 2): involved in, ISS
